# Peutz-Jeghers syndrome

Organism: Mus musculus
Source: Rat Genome Database disease ontology annotations
Evidence codes: IAGP association of genotype and phenotype; ISO sequence orthology

An intestinal disease characterized by melanocytic macules of the lips, buccal mucosa, and digits; multiple gastrointestinal hamartomatous polyps; and an increased risk of various neoplasms that has material basis in heterozygous mutation in the serine/threonine kinase STK11 gene on chromosome 19p13.

Genes annotated directly (2):
- Stk11 (serine/threonine kinase 11): IAGP from MouseDO; ISO from OMIM; ISO from ClinVar PMID:10207048; 5 more
- Defa21 (defensin, alpha, 21): ISO from CTD PMID:17934846

Identifier: DOID:3852
Synonyms: periorificial lentiginosis syndrome; Peutz Jegher's syndrome; Peutz Jeghers polyp; Peutz Jeghers Polyposis; Peutz-Jegher syndrome; PJS
Parent terms: is a intestinal disease; is a Cronkhite-Canada syndrome; is a Lentigo; is a Hereditary Neoplastic Syndromes
